# phosphatidylserine floppase activity

Organism: Bos taurus
Source: Gene Ontology annotations
Aspect: molecular function
Evidence codes: EXP inferred from experiment; IDA direct assay; IEA electronic annotation; ISS sequence or structural similarity

Catalysis of the movement of phosphatidylserine from the cytosolic to the exoplasmic leaflet of a membrane, using energy from the hydrolysis of ATP.

Genes annotated directly (2):
- ATP8A1 (ATPase phospholipid transporting 8A1): enables, IEA; ISS
- ATP8A2 (ATPase, aminophospholipid transporter, class I, type 8A, member 2): enables, IDA PMID:19778899; EXP PMID:24706822; EXP PMID:26592152; EXP PMID:31371510; 1 more

Genes annotated directly: enables, IEA (6):
ABCA1 ABCA7 ATP11A ATP11B ATP8B1 LOC536660

Identifier: GO:0090556
Synonyms: phosphatidylserine floppase activity (cytosolic to exoplasmic leaflet)
Parent terms: is a floppase activity
